Organism: Homo sapiens
Source: Harmonizome dataset TargetScan Predicted Conserved microRNA Targets
Set type: microRNA
Association: target gene-microRNA associations predicted using conserved miRNA seed sequences
Measurement: association by computational motif search

Genes (1046):
PCSK2, KLHL14, PABIR3, CRKL, IMMP2L, THAP1, TMBIM4, TMEFF2, TBC1D12, RBFOX3, FIGNL2, RECK, FBXO33, TIMP2, CECR2, DNAJB5, SNX16, INTS8, TCAIM, XKR8, PPFIA1, PCLAF, SLC6A1, SYNJ1, MAPK7,
NCOA2, AFF3, PMAIP1, SERPINI1, KLF9, FHL1, NOG, PALM2AKAP2, HS3ST1, NAP1L5, GIT2, ELL2, CCDC82, UBE2W, LAMC1, SEC23A, TRIM33, LHFPL6, PLPPR1, FEZ2, LCA5, LRP1B, CLIP1, GPATCH8, RANBP9,
GTF2E1, KDR, ADD3, CNEP1R1, YPEL2, SLC35F4, ZEB1, CKAP4, MARCKS, MMD, ZNF217, EGLN1, GPR173, CHRDL1, SESN1, EVI5, ATMIN, RAB21, TSC22D1, MTSS2, GAN, NAB1, DNMT3B, ZSWIM4, JAZF1,
PIM2, TMEM170B, NIN, PHACTR3, GJC1, ABI2, NR5A2, CSRNP3, DNAAF6, SLC14A1, A1CF, HMBOX1, SPAG9, EFNB2, B3GNT1, PLPP3, TSC22D2, N4BP2, ADAMTS3, CFL2, GUCY1A1, C2orf68, ELOC, WIPF1, DPY19L1,
TRMT9B, COMMD3, PSPH, C22orf39, RAPGEF2, NLGN4X, TLCD5, BCLAF3, POU6F1, C18orf63, CLIC4, HS3ST3A1, CCNJ, MGAT2, ZNF532, LARP1B, NOVA1, LCORL, SLC16A2, PITPNM3, ZNF662, CPED1, FRMD4A, HPS5, SLC35E2B,
FXR2, PTPN21, SNAPC1, CNKSR3, MAMDC2, CITED2, IPO8, AP1S2, TAFA5, PPP1R12B, SLC35E2A, CLASP1, FLT1, SGCE, CDK17, CCNE2, PSIP1, SLC30A5, USP27X, DIXDC1, NTRK2, CERT1, TMEM17, GNPDA1, TAF12,
ABAT, NFYA, RIMS2, ATP6V0A2, APOO, CLASP2, TLN2, WWC3, HIPK1, KMT2E, CDK2, TBX5, BDP1, PHTF2, MMD2, GATA4, PAPOLG, RIC1, PRKAR2B, FOXF1, OSTM1, WAPL, AEBP2, SCD, MTFR1,
TBK1, WDR45B, KANK2, STARD13, VASH2, SDK2, ZFAND6, PARD6B, WASF3, RAP2C, FREM1, PPP1R18, TMEM14A, OXR1, PCNX1, CEP350, CSNK1G3, PAIP2, NRG1, CACUL1, SIRAL1, G6PC1, CACNB2, ATXN1, ZEB2,
SMARCAD1, PMPCB, ACE2, PAN3, LRP4, SSR3, KLF4, C2orf15, FLVCR1, BAG5, POLK, PPP4R2, SPTSSA, CBL, GPR107, GABPA, TCP11L1, ANLN, SLC35A2, OCLN, CYTH1, HOXA5, YWHAG, COPS8, NEDD1,
CDH11, RPS6KB1, ZBTB8A, GAL3ST1, DACT1, PEDS1-UBE2V1, MXD3, SMG8, DZIP1, FBXL17, TTC5, PRDM16, UBE2V1, EFNA1, SEMA6D, ABCC9, ARGLU1, ERRFI1, PDIK1L, GPM6A, DUSP1, FXR1, LIN7B, GEM, SERINC1,
TLL2, FAM8A1, PKD1, JUN, ZNF292, SLC39A14, JKAMP, FSCN1, EDEM3, IER5, ARHGEF3, SCRT2, FOXK1, PCMTD1, CRTAP, FUBP3, MAP2, RND3, MEST, FN1, UBE2I, SCOC, PLCG1, SIX3, SORT1,
FARP1, KIF13A, FUBP1, USP6NL, RUSC2, TRAPPC8, NTF3, CDYL, PISD, AMFR, PFDN4, ROBO2, ACVR1C, GLCCI1, ARID4B, FBXO22, BHLHE41, RAB37, PTPN14, HMGB3, FAT3, ZNF423, ZFPM2, RAP1B, BAG6,
SLC24A4, REEP1, CDC14B, FOXG1, FNDC3B, AGFG1, CDKN1B, LBR, TP73, USP25, FNBP4, BAZ2B, PPM1B, HSPA9, VAT1L, ACACA, KCTD15, PLCL1, VTI1A, AMOTL2, ANGEL2, MAP3K5, PBX3, PLK2, EPS8,
TOB1, MSN, NCOR2, MAPRE1, ERBB4, TRIO, SIN3A, GLI3, PPP2CA, INTS6L, CARF, NPC1, IQCJ-SCHIP1, SCHIP1, WDR91, LRP1, TAF4, NBR1, ORMDL3, RBFOX2, MYB, XKR6, RIPK2, ADIPOR2, BAP1,
MAPK9, ZC3H6, AUTS2, KDM7A, TFAP2A, MSL2, HSF5, NRBP1, GLRX, REV1, R3HDM2, PLXNA4, PCDH8, DCBLD2, SYDE1, ASF1A, DNAJC3, TNFRSF11B, PTPN13, CUX1, ARIH1, LYSMD3, TARDBP, RANBP10, DGKA,
DTNA, SOX1, LPAR1, FAM219A, DNAJC18, LY75, KANK1, RBSN, HNRNPH2, GALNT2, EIF2S1, DHX33, CCNYL1, BTF3L4, MCC, GLIS2, LFNG, NRBF2, SOX2, S100PBP, TRIM62, RNMT, PPM1E, CNTN4, MTF2,
FOXF2, SCAF11, SGIP1, PLS3, CDR2, ELF2, TAOK1, RTF1, NDN, TMOD3, NUP153, ARHGAP26, VAPA, MAP4K3, VEGFA, ANK3, FBXW7, PTGER2, FLI1, NYAP1, PLPPR4, ERI1, PDPK1, TMEM33, HSPA13,
GXYLT1, PUM2, RBM12B, RHOA, RASSF8, ARHGEF17, TAOK3, PPP1R10, LRRTM3, GOLGA1, ZDHHC18, MPRIP, KIAA0040, UBA6, RIMS3, DDX1, ATL2, CASR, CYRIB, DOCK4, MED13, CNN3, DENND5B, E2F3, PHLDB1,
ST3GAL2, FHOD1, PCNP, NREP, CDR2L, ARHGAP20, SULF1, BLTP3A, CDC27, RDH10, TOGARAM1, MAP3K1, SUZ12, AHNAK, CCNT2, NGEF, MCFD2, CHMP5, KBTBD8, RBM20, PHF6, CERS6, TMCC1, MAP4K4, YME1L1,
CHD1, UBE2B, HCCS, SEMA3F, GPR146, SLK, PAM, RELN, APAF1, RPL36A-HNRNPH2, SAR1B, MAFA, NAPB, DCUN1D4, MATR3, PI4KB, CHST2, ROCK2, TEAD1, SMAD2, JCAD, PHF21B, GFI1, CCSER1, DENND5A,
PRKAB2, C6orf62, RABEP1, SEC61A2, FAM76B, NOTCH1, YWHAB, MTUS1, ETS1, PIN1, POLR1F, EIF5B, EIF2B5, ZIC3, TMEM178A, MARF1, WNT1, RHOT1, MBOAT2, WDFY3, SNX13, COMMD3-BMI1, OSBPL11, RNF2, SEC24A,
RPS6KA2, ARRDC3, SNAP25, NECTIN4, NANOS1, CREBL2, TMEM237, BMI1, PLPP6, CNTFR, CAB39, SLC38A2, HNRNPD, UBE2D1, SPATS2L, CILK1, MYLK, PIKFYVE, MEX3B, CNOT4, HNRNPU, CALHM1, ZNF362, RPS6KA3, GABBR2,
PPP1R9B, SLC12A5, FRMD4B, GATA2, SPRYD4, BASP1, IGSF3, CHN2, NCS1, SDC2, ABCA1, MEX3C, PPP2R2C, MRTFB, CRHBP, PCDH19, HIPK2, PIP4K2A, FAM81A, TENM1, RNF5, CORO1C, KATNAL1, PPP2R5E, SRGAP1,
CASZ1, BLCAP, ERG, MGAT3, FSTL1, ATP2A2, LATS2, ZNF711, ATP11B, DNAJC5, DNMT3A, THSD7A, PDS5B, ST6GALNAC5, ZCCHC24, UBE2R2, ELMOD1, ZNF566, SMIM5, PKP1, ATP11C, SIX1, FIGN, SYVN1, IDS,
PPM1F, SHROOM1, ADCY2, MATCAP2, TTC33, PGM2L1, SMURF2, TMEM245, PPP1R9A, FYN, TOR1AIP2, NRIP1, CCDC186, SNX30, UBQLN1, SLITRK1, OSMR, VLDLR, SURF4, SINHCAF, RGL1, KMT2C, MARCHF6, CDH6, PTP4A1,
VASH1, HAPSTR1, JAKMIP3, ETF1, MOSMO, CEP41, UGCG, COL4A3, PAK6, SOS1, ETV5, TRIM44, RAB23, B3GALNT1, FGD1, FAM107B, NCOA3, ARL3, SLC4A7, GRIP1, SETD7, RAC1, SNTB2, AMBRA1, GDI2,
MOB4, EGR3, HSPE1-MOB4, MFHAS1, HEG1, ESRP1, CGGBP1, TRIL, TBP, STX16, PTPN12, PAG1, SYS1, DDIT4L, PAK5, ASH1L, JMY, SH3GL1, TJP1, LMO7, SOX6, SCAMP1, FOXN2, CNST, SRF,
DESI1, MYT1, PTPN11, CCNA2, SPAST, USF3, NEGR1, TUBB, PRKAB1, EPS8L2, IKBKB, FGD4, NKX3-2, STYX, DDIT4, RIMKLB, HDAC4, SECISBP2L, PRKACB, PRKAR1A, EPS15, MAFG, STRN3, IGF2R, YWHAQ,
XIAP, PTBP1, ZNF395, ANKH, RAVER2, NPTX1, TBC1D22B, GPR158, ARHGDIA, CLIP2, SERF2, SLC31A1, MIEF1, ARIH2, ETS2, CTNND2, ATF7, SENP5, ASPH, PTEN, FAM168B, PHF21A, MYCN, SSH2, MBNL3,
SCARA3, LPIN1, ACTR1A, NUMB, NR3C1, KDM3B, TPCN1, ELAVL4, KRT80, RAPGEF1, AFF4, CASD1, ZYG11B, DCAF5, KRAS, DHX9, PRDX2, ESRRG, ZBTB5, SHC1, HS2ST1, PFN2, MOCS1, SRSF2, DUSP7,
UBE2J1, BPNT2, CHSY1, SLTM, PPP6R3, TMEM87B, TLN1, CDK5R1, MMS22L, ATAD2B, CADM1, MBTPS2, EP300, NEO1, ZDHHC17, ZNF280C, FGF18, LRIG1, NR2C2, WASF1, SMARCD1, RAB18, CASKIN1, SRP72, CACHD1,
NCOA7, GARRE1, LIMK1, DNAJB9, CNOT6L, MBLAC2, ZMAT3, TFEC, HCFC2, NFASC, MTR, PTCH1, ITSN2, NCAM1, NKD1, IRS1, SOCS6, HNF1B, SAMD8, PARD3B, PRDM1, USP47, GLG1, GCOM1, SCN3B,
PAQR5, MXD4, FBXL16, ACTR3, CELF2, HLF, FNTB, ZMYM4, APLP2, LTN1, SCN9A, TADA2B, GOLM2, RNF38, SBF1, CDK19, SMURF1, ERLIN1, TUBB3, SYNJ2BP, SRSF1, RUNX1, CHURC1-FNTB, ZNF655, CYTH3,
NRP2, NEDD4L, PLEKHA6, GM2A, MAPK1IP1L, CBX4, ARL2BP, SLC38A4, KBTBD6, DACH1, ZFTA, ULK2, RFX7, GAB1, NEK9, APPL1, STRN, HYCC2, ZNF236, KLF13, KCNQ4, NFIA, SYT1, COPS2, DENND1B,
CTBP2, IKZF2, LRRC8A, ARHGEF1, DDX3Y, PELI2, BNC2, SLC5A3, PLXNA2, PLEKHM3, ZBTB38, LMO4, ELL, DOT1L, CEP85L, NFIB, INPP4A, CACNA1C, TEC, ELAVL2, WBP1L, SYNCRIP, ATXN1L, INTS6, CDK16,
CYP1B1, PRRC2C, CALU, KLF3, GREM2, TENT4B, TBL1XR1, SBSPON, OSR1, PDE5A, PALS1, FBXW2, TRA2B, FREM2, AAK1, ANKRD28, DLC1, ENTPD1, SLC6A17, FRS2, CREB5, JAG2, DDX3X, ZFAND5, G2E3,
YOD1, CCNJL, CREBBP, CDC42EP3, ADCY9, PRTG, CTDSPL2, MGA, MRPS25, GTPBP10, C6orf120, MIER3, SLF2, KCMF1, ADGRF2P, RAB7A, FBXW11, KDM4A, GDF6, HOOK1, RUNX1T1, RPRD1A, CASK, PDE7B, DCDC2,
ARHGEF7, CCDC117, IP6K1, SLC4A4, ZC3H4, ERC1, SCN5A, NDST1, TRPS1, BICD2, TRAPPC14, MON2, NCMAP, LOX, FRMD6, PRR3, RAB3B, BCL11B, SLC23A2, AFF1, ZNF148, BRWD3, MAP3K13, NUFIP2, HYOU1,
ICA1L, LEMD3, WDR82, PRKCA, PPP1CB, DLGAP2, WNK3, SRRM4, ACVR2B, FAM120C, TENT5C, TXLNG, LPIN2, ZFHX4, CHD2, AKT2, USH1G, GIGYF1, STX1A, CDON, SIKE1, RAB11FIP2, TMEM236, EMP1, DNAJB12,
PIP4K2B, SP1, ZNF697, UBN2, GPC6, LYPLA2, BACH2, SLC1A2, QKI, MIB1, ANO6, DCP2, PHC3, USP31, C11orf87, TMEM229B, NUDT4, KLF12, INO80D, ARHGAP19, PKIA, CDK12, SIK2, NACC2, THRB,
ZNF516, SPRED1, FGF12, TP53INP1, HIC2, GNAI3, SASH1, TRAPPC10, PPP2R5C, WWC2, CDC73, LCOR, TMOD2, ZC3H12C, MMP16, CREB1, GOSR2, MLEC, SH3PXD2A, USP46, RLIM, FOXP1, ONECUT2, MED1, ELK4,
CUL5, TMEM164, BCL2, NRIP3, CBX5, GATAD2B, DCX, ZCCHC14, TCF4, MAF, KCNQ3, ZNF652, DCAF7, KLHL3, GPR12, SLC6A6, MKLN1, ANKRD52, ACVR2A, USH2A, LMAN1

Set: hsa-miR-200c
Link: http://www.targetscan.org/cgi-bin/targetscan/vert_70/targetscan.cgi?mirg=hsa-miR-200c
